Organism: Homo sapiens
Source: Rat Genome Database disease ontology annotations
Evidence codes: IEP expression pattern

Genes annotated directly (1):
- SERPINE1 (serpin family E member 1): IEP PMID:10218712; IEP PMID:24446892

Disease: Central Serous Chorioretinopathy
A visual impairment characterized by the accumulation of fluid under the retina through a defect in the retinal pigment epithelium.
Identifier: DOID:9003248
Synonyms: central serous chorioretinopathies; Central Serous Retinopathies; central serous retinopathy
Parent terms: is a retinal disease
